Organism: Bos taurus
Source: Gene Ontology annotations
Aspect: biological process
Evidence codes: IBA biological aspect of ancestor; IDA direct assay; IEA electronic annotation

Genes annotated directly (5):
- HPX (hemopexin): involved in, IEA
- LOC509034: involved in, IEA
- PGRMC2 (progesterone receptor membrane component 2): involved in, IEA
- SLC46A1 (solute carrier family 46 member 1): involved in, IDA PMID:17335806; IEA
- SLC48A1 (solute carrier family 48 member 1): involved in, IEA; IBA

Further genes annotated to more specific terms (3):
FLVCR1, ABCC5, ABCB6

GO term: heme transport
The directed movement of heme, any compound of iron complexed in a porphyrin (tetrapyrrole) ring, into, out of or within a cell, or between cells, by means of some agent such as a transporter or pore.
Identifier: GO:0015886
Synonyms: haem transport
Parent terms: is a nitrogen compound transport; is a iron coordination entity transport
Child terms with annotated genes: heme transmembrane transport (2); heme export (1)
